semicircular canal development
Mus musculus, Gene Ontology annotations

The progression of the semicircular canal from its initial formation to the mature structure.

Identifier: GO:0060872
Parent terms: is a tube development; is a animal gross anatomical part developmental process; part of inner ear development
Child terms with annotated genes: semicircular canal morphogenesis (10); anterior semicircular canal development (1); lateral semicircular canal development (1)
Aspect: biological process
Evidence codes: IMP mutant phenotype

Genes annotated directly (2):
- Gata2 (GATA binding protein 2): acts upstream of or within, IMP (results in development of posterior semicircular canal epithelium) PMID:20652952; IMP (results in development of superior semicircular canal epithelium) PMID:20652952; IMP (results in development of lateral semicircular canal epithelium) PMID:20652952
- Rubie (RNA upstream of Bmp4 expressed in inner ear): acts upstream of or within, IMP PMID:22253730

Further genes annotated to more specific terms (11):
- Zeb1 (zinc finger E-box binding homeobox 1)
- Hoxa1 (homeobox A1)
- Eya1 (EYA transcriptional coactivator and phosphatase 1)
- Fgf10 (fibroblast growth factor 10)
- Fgf3 (fibroblast growth factor 3)
- Nr4a3 (nuclear receptor subfamily 4, group A, member 3)
- Gli3 (GLI-Kruppel family member GLI3)
- Chd7 (chromodomain helicase DNA binding protein 7)
- Tbx3 (T-box 3)
- Tbx1 (T-box 1)
- Sparc (secreted acidic cysteine rich glycoprotein)
